# ZBTB41 (zinc finger and BTB domain containing 41)

Organism: Homo sapiens
Source: ChEA3 tissue library, breast
Content: genes co-expressed with the factor in samples of this tissue

Co-expressed genes (300):
ZC3H11A SP3 PANK3 MIB1 UHMK1 PDIK1L DMXL1 ZNF680 MIER3 ZNF24 CAND1 ZNF322 HECTD1 ZBTB6 STAM2 LRBA EDEM3 RALGAPA1 SLC39A9 ZBED6 SPOPL DNAJC13 OXR1 LTN1 MATR3
LMBRD2 PPP6R3 CEP350 RALGPS2 FAM20B SUCO ZNF12 ZNF148 IDE ARFGEF2 UBR3 MAP4K3 NUDT12 ACAP2 CERS6 ATR CPNE3 RBM27 HEATR5B KDM5B ARFGEF1 ERI2 WAPL CRNKL1 PDS5A
PTBP3 EXOC6 FNIP1 ZFP62 AQR ZMYND11 AP1AR AFTPH HLTF KLHL11 SNX4 RLIM TRPS1 FEM1B SNX13 RBM12B PGGT1B ZNF510 RC3H2 TASOR PIK3R4 CMTR2 ARID2 SCYL2 RBAK
RANBP2 SCAF8 MARCHF7 AGGF1 RNF169 TADA1 ANKRD18EP COPB2 TOP2B KLHL12 ZNF138 ALMS1 SCAMP1 SP1 STAG1 TRUB1 PPP4R2 TBL1XR1 BIRC6 CCNT1 PLEKHF2 EFR3A PARG BLTP3B ATP6V1A
CLOCK ATG2B FAM199X DPY19L4 STRN DICER1 DNAJB14 SF3B1 UBE4A ARFIP1 SLC35F5 ANKIB1 ELMOD2 SNX14 SETX HACD3 VCPIP1 RPRD1A TOPBP1 ZNF260 LARP4 SPICE1 ETAA1 ZNF252P IBTK
DDX6 POGK PPP1R15B ARHGAP12 SIX4 MED13 HAPSTR1 RO60 CSNK1A1 PRKCI ACBD5 ATAD2B ZMYM2 GPD2 MAP3K2 BRWD1 TAOK1 ERCC6L2 CEP192 LNPK ZBTB33 MON2 CREB1 BCLAF1 HELZ
SHLD2 ATP8B1 AP1G1 LRPPRC SLC30A9 NBN PPM1A SUDS3 NEBL FBXO28 PRKAR1A AZIN1 WDFY3 PUM2 CD2AP HIPK3 ZNF184 ZNF627 KCTD3 XPO1 KIAA0232 SELENOI ZNF140 TWF1 ZNF460
TRIP12 ZDHHC20 MTX3 ZNF254 PMS2 VPS45 GPR160 PRELID3B DMXL2 ZMYM4 ECPAS RNF13 SMAD5 GDI2 SOCS4 NUP133 USP34 ZNF518A COP1 TRAPPC8 MAP3K7 EIF4B ZBTB37 NUCKS1 USP37
COG3 FKTN ZFYVE16 IPMK LYPLA1 ARL5A SMARCAD1 RBM12 STX6 OTUD6B TAF9B SPAST CPSF6 PRRC1 HECTD2 SRP9 LRRC1 PHF3 NRIP1 DHX9 TBK1 GSK3B PEX1 SEL1L ZHX1
ARL5B FANCM COG2 STRBP ZNF484 GOLGA5 AFF4 CCDC117 MAGI3 SLC38A1 DCUN1D1 PIK3C2A DENND4C ERBIN ZDHHC21 FAM91A1 RRN3 STYX ARPP19 UBXN2B RPE RAB22A IFT70B SLC44A1 MAP3K1
ASB7 ZNF845 ASH1L NUFIP2 ICE1 PREPL GPD1L PBX1 EPB41L5 GOLPH3L CASD1 ZNF146 FBXW2 INPP4B OPA1 ZNF654 PTPN4 MED23 CCNT2 TMEM87B NSD1 MTFR1 EPRS1 ZNF664 FRS2
USP9X ARFGEF3 AKAP11 GNA13 USP38 CLTC NF1 DHX40 SLC25A36 DCP2 KMT5B YTHDF3 ATF2 MGAT4A GAPVD1 TMED2 TM9SF3 XPO4 APC ZNF92 UBE3A TBC1D5 FAM8A1 PLS1 UFL1
